microRNA: gga-miR-24-3p
Species: Gallus gallus
Database: miRDB v6.0
Method: targets predicted by MirTarget, scored from 50 to 100; a score above 80 is most likely real

Predicted targets, score 80 to 90 (84):
- POLL (DNA polymerase lambda)
- IFFO2 (intermediate filament family orphan 2)
- SLC25A20 (solute carrier family 25 member 20)
- PROM1 (prominin 1)
- MOV10 (Mov10 RISC complex RNA helicase)
- PRKCH (protein kinase C eta)
- FREM2 (FRAS1 related extracellular matrix protein 2)
- GPR161 (G protein-coupled receptor 161)
- GRIK3 (glutamate ionotropic receptor kainate type subunit 3)
- CLCN6 (chloride voltage-gated channel 6)
- TDP1 (tyrosyl-DNA phosphodiesterase 1)
- NAT8L (N-acetyltransferase 8 like)
- IQSEC3 (IQ motif and Sec7 domain 3)
- RASL11B (RAS like family 11 member B)
- MKRN2 (makorin ring finger protein 2)
- WHSC1 (Wolf-Hirschhorn syndrome candidate 1)
- ATP6AP2 (ATPase H+ transporting accessory protein 2)
- PTP4A3 (protein tyrosine phosphatase 4A3)
- P2RX7 (purinergic receptor P2X 7)
- NCLN (nicalin)
- NRP2 (neuropilin 2)
- ENTPD1 (ectonucleoside triphosphate diphosphohydrolase 1)
- GGT5 (gamma-glutamyltransferase 5)
- LZTS1 (leucine zipper tumor suppressor 1)
- APBA1 (amyloid beta precursor protein binding family A member 1)
- KCNK2 (potassium two pore domain channel subfamily K member 2)
- KIF21B (kinesin family member 21B)
- INSIG1 (insulin induced gene 1)
- CACHD1 (cache domain containing 1)
- RER1 (retention in endoplasmic reticulum sorting receptor 1)
- EML4 (EMAP like 4)
- C3orf70 (chromosome 3 open reading frame 70)
- DUSP16 (dual specificity phosphatase 16)
- TMEM165 (transmembrane protein 165)
- DAZAP1 (DAZ associated protein 1)
- DEGS2 (delta 4-desaturase, sphingolipid 2)
- GABRG1 (gamma-aminobutyric acid type A receptor gamma1 subunit)
- AADAC (arylacetamide deacetylase)
- PPM1A (protein phosphatase, Mg2+/Mn2+ dependent 1A)
- RC3H2 (ring finger and CCCH-type domains 2)
- SCML2 (Scm polycomb group protein like 2)
- ATAD2B (ATPase family, AAA domain containing 2B)
- TMEM181 (transmembrane protein 181)
- B3GNT5 (UDP-GlcNAc:betaGal beta-1,3-N-acetylglucosaminyltransferase 5)
- CDC27 (cell division cycle 27)
- SIK2 (salt inducible kinase 2)
- GPR141 (G protein-coupled receptor 141)
- DLL1 (delta like canonical Notch ligand 1)
- PEMT (phosphatidylethanolamine N-methyltransferase)
- PSKH1 (protein serine kinase H1)
- HTRA3 (HtrA serine peptidase 3)
- AGO4 (argonaute 4, RISC catalytic component)
- RAP1B (RAP1B, member of RAS oncogene family)
- HNRNPH3 (heterogeneous nuclear ribonucleoprotein H3)
- GAD1 (glutamate decarboxylase 1)
- RDH14 (retinol dehydrogenase 14 (all-trans/9-cis/11-cis))
- NRP1 (neuropilin 1)
- ELMO3 (engulfment and cell motility 3)
- VCPIP1 (valosin containing protein interacting protein 1)
- RAP1A (RAP1A, member of RAS oncogene family)
- BET1 (Bet1 golgi vesicular membrane trafficking protein)
- NEXMIF (neurite extension and migration factor)
- LIPG (lipase G, endothelial type)
- CAPN9 (calpain 9)
- BNIP3L (BCL2 interacting protein 3 like)
- TLN2 (talin 2)
- FAM168B (family with sequence similarity 168 member B)
- PROM2 (prominin 2)
- ANXA6 (annexin A6)
- PLCL2 (phospholipase C like 2)
- CLCN3 (chloride voltage-gated channel 3)
- ELL (elongation factor for RNA polymerase II)
- BAK1 (BCL2 antagonist/killer 1)
- ARID5B (AT-rich interaction domain 5B)
- HSPA9 (heat shock protein family A (Hsp70) member 9)
- PDXK (pyridoxal (pyridoxine, vitamin B6) kinase)
- LOC424740 (uncharacterized LOC424740)
- MXI1 (MAX interactor 1, dimerization protein)
- ABCF2 (ATP binding cassette subfamily F member 2)
- CHCHD5 (coiled-coil-helix-coiled-coil-helix domain containing 5)
- GOT1 (glutamic-oxaloacetic transaminase 1)
- MAGI1 (membrane associated guanylate kinase, WW and PDZ domain containing 1)
- TOR3A (torsin family 3 member A)
- GRK6 (G protein-coupled receptor kinase 6)

Predicted targets, score 90 to 100 (36):
TMEM161B VGLL3 BHLHE22 HDHD5 ACBD7 GRIA3 TMC5 SLC35D2 REXO4 HIC2 RPIA RNF165 EPB41L4A ABCB9 EIF4E CCDC117 UGCG KIAA0319 ZNF654 AVL9 RALA MVB12B FST NUP210 CPOX
MARCHF4 TMEM263 SESN1 ARHGAP45 MOB3C KIF11 ANKS1A SPR HNF1B RASA1 PPM1K

Transcript models since retired from RefSeq, score 80 or more (35):
XM_015280166, XM_015280182, XM_015280169, XM_015280157, XM_015284212, XM_015291844, XM_015278196, XM_015280165, XM_015288128, XM_015294540, XM_015280175, XM_015284554, XM_015279322, XM_015297817, XM_015299928, XM_015280154, XM_015299930, XM_015298349, XM_015279869, XM_015280177, XM_015280180, XM_015294372, XM_015279837, XM_419698, XM_015294541,
XM_015280168, XM_015280152, XM_015287669, XM_015280167, XM_015280179, XM_015288121, XM_015293979, XM_015275461, XM_015277834, XM_015280178
